Death
Mus musculus, Rat Genome Database disease ontology annotations

Irreversible cessation of all bodily functions, manifested by absence of spontaneous breathing and total loss of cardiovascular and cerebral functions.

Identifier: DOID:9000543
Parent terms: is a Pathologic Processes
Child terms with annotated genes: Brain Death (6); Asphyxia (25); Fetal Death (17); Embryo Loss (21); Infant Death (42); Sudden Death (80); Perinatal Death (17)
Evidence codes: IAGP association of genotype and phenotype; ISO sequence orthology

Genes annotated directly (9):
- Apoa1 (apolipoprotein A-I): ISO from CTD PMID:20972769
- Apob (apolipoprotein B): ISO PMID:19412820
- Bche (butyrylcholinesterase): ISO from CTD PMID:18597747
- F12 (coagulation factor XII (Hageman factor)): ISO PMID:17388965
- Gria2 (glutamate receptor, ionotropic, AMPA2 (alpha 2)): IAGP PMID:7502080
- Myl2 (myosin, light polypeptide 2, regulatory, cardiac, slow): ISO from ClinVar PMID:10948063
- Nppb (natriuretic peptide type B): ISO PMID:17296640
- Pde9a (phosphodiesterase 9A): sexual dimorphism, ISO PMID:35959094
- Scn5a (sodium channel, voltage-gated, type V, alpha): ISO from ClinVar PMID:11997281

Further genes annotated to more specific terms (171):
Acadm, Ace, Acsl3, Adra2b, Agt, Ahsp, Akap10, Alg13, Alg8, Ank2, Ankrd11, Apoh, Arx, Atr, Brpf1, C2cd3, Cacna1a, Cacna1c, Cacnb2, Calm2, Cat, Cdk2, Cdk8, Cdkn1a, Cers1,
Cert1, Chrna7, Chrnb2, Clcf1, Cnot1, Col1a1, Col1a2, Crlf1, Csrp3, Cxcl12, Depdc5, Dsp, Dyrk1a, Ednrb, Ercc2, Ercc3, Fam20c, Fancd2, Fbn2, Flna, Flnc, Flvcr1, Foxo3, Gabrb3, Gja1,
Gpd1l, Gpx3, Gpx4, Grhl3, Grk2, Gstm1, Gstt1, Hcn4, Hif1a, Hmbs, Hmox1, Hnrnpk, Hsd17b10, Hspd1, Htra2, Icam1, Ift80, Igf2, Il18, Il6, Inhbb, Insr, Itgam, Itgb3, Jun,
Jup, Kcne1, Kcnh2, Kcnj2, Kcnma1, Kcnq1, Klhl7, Kng1, Kng2, Lamc3, Lcmt1, Lif, Lmna, Lpar1, Map2, Map2k4, Map2k5, Map2k6, Map3k7, Mir105, Mpv17, mt-Nd1, mt-Te, mt-Tg, mt-Tl1,
Mybpc3, Myh6, Myh7, Mylk2, Myom2, Mypn, Nebl, Nfe2l2, Nod2, Nrap, Osbp, Otc, Oxt, Padi6, Parg, Pdgfra, Pdha1, Pdia3, Pkp2, Plec, Plvap, Ppa2, Prl, Psen1, Psen2,
Ptgs2, Rab3gap2, Rbm20, Rdh10, Rit1, Ryr2, S100b, Sall1, Sall4, Scn10a, Scn1a, Scn1b, Scn4a, Scn4b, Scn8a, Sgpl1, Slc25a4, Slc31a1, Slc6a4, Smn1, Snta1, Sod1, Sod2, Sox4, Sp4,
Spdl1, Tab2, Tcf4, Tfpi, Tle6, Tmem43, Tnfrsf1a, Tnfrsf1b, Tnni3, Tnnt2, Trpm4, Trpm7, Tspyl1, Ttn, Ube2n, Vegfa, Vhl, Wdr81, Xrcc1, Zfpm2, Zmiz2
